Set: FEZF2+ CSN1S1+ Layer 5 Glutamatergic Neuron CL0000679
Species: Homo sapiens
Database: Enrichr library Azimuth Cell Types 2021
Set type: marker genes of a cell type
Resource: https://azimuth.hubmapconsortium.org/

Genes (10):
- FEZF2 (FEZ family zinc finger 2)
- CSN1S1 (casein alpha s1)
- NETO1 (neuropilin and tolloid like 1)
- KCNIP1 (potassium voltage-gated channel interacting protein 1)
- ANGPT1 (angiopoietin 1)
- SULF2 (sulfatase 2)
- ANKRD26P3 (ankyrin repeat domain 26 pseudogene 3)
- GRM1 (glutamate metabotropic receptor 1)
- PAPPA (pappalysin 1)
- KCNG2 (potassium voltage-gated channel modifier subfamily G member 2)
